NONHSAG035143
Homo sapiens, miEAA, NPInter mature

microRNAs (23):
- hsa-miR-423-5p
- hsa-miR-590-3p
- hsa-miR-211-3p
- hsa-miR-6866-3p
- hsa-miR-499a-3p
- hsa-miR-3184-3p
- hsa-miR-218-1-3p
- hsa-miR-500b-5p
- hsa-miR-135b-5p
- hsa-miR-103a-2-5p
- hsa-miR-15b-5p
- hsa-miR-665
- hsa-miR-613
- hsa-miR-129-5p
- hsa-miR-185-3p
- hsa-miR-224-5p
- hsa-miR-328-3p
- hsa-miR-532-3p
- hsa-miR-129-2-3p
- hsa-miR-21-3p
- hsa-miR-491-3p
- hsa-miR-331-3p
- hsa-miR-362-5p
